biotin synthase activity
Candida tropicalis MYA-3404, Gene Ontology annotations

Catalysis of the reaction: (4R,5S)-dethiobiotin + [sulfur carrier]-SH + 2 reduced [2Fe-2S]-[ferredoxin] + 2 S-adenosyl-L-methionine = [sulfur carrier]-H + biotin + 2 5'-deoxyadenosine + 2 L-methionine + 2 oxidized [2Fe-2S]-[ferredoxin].

Identifier: GO:0004076
Parent terms: is a sulfurtransferase activity
Aspect: molecular function
Evidence codes: IEA electronic annotation

Genes annotated directly (1):
- BIO2 (biotin synthase): enables, IEA
